Organism: Homo sapiens
Source: DGIdb

Targets (7):
- HTR1E (5-hydroxytryptamine receptor 1E): agonist; GuideToPharmacology
- HTR2C (5-hydroxytryptamine receptor 2C): agonist; GuideToPharmacology
- HTR2B (5-hydroxytryptamine receptor 2B): agonist; GuideToPharmacology
- HTR2A (5-hydroxytryptamine receptor 2A): agonist; GuideToPharmacology
- HTR4 (5-hydroxytryptamine receptor 4): agonist; GuideToPharmacology
- HTR1D (5-hydroxytryptamine receptor 1D): agonist; GuideToPharmacology
- HTR1F (5-hydroxytryptamine receptor 1F): agonist; GuideToPharmacology

Compound: α-METHYL-5-HT
